Organism: Homo sapiens
Source: ChEA3, Enrichr query co-occurrence library
Content: the 300 genes that most often appear with the factor in gene lists submitted for enrichment analysis

Co-occurring genes (298):
PXDN, HHAT, DDR2, FOSL2, LGALS1, TNS1, THRA, LRIG1, SMIM29, NCOA3, NFIC, ZCCHC24, SH3PXD2A, DPYSL2, BHLHE40, TIMP2, NFIA, SAMD4A, ITM2C, TAGLN, SYNPO, HOOK2, LAMC1, TNS3, SOCS3,
KCTD12, CTDSP2, PTP4A3, SERPINB8, C1D, ZNF704, NFIX, PRKCSH, MELTF, PTPRF, TPM1, TIMP3, NDST1, AHNAK, RHOB, LTBP3, CCDC9B, GSN, ZFHX3, PHLDB1, ETS1, NFIB, PCDHGA5, CEBPD, HTRA1,
ADGRA2, TGFB2, PLXND1, NFAT5, PIK3R1, FLNC, COL1A1, ARHGAP31, ZBTB20, ITPKB, HSPG2, ZBTB4, MXRA7, KLF6, TXNIP, MRC2, ZEB2, THBS1, FSTL3, ATXN1, COL5A1, JUN, TGFB1I1, FBN1, VASH1,
CYBRD1, PALM, MKNK2, MEF2C, DYSF, TGFBR2, SYNE1, ADCY9, CD44, PKN1, CCND1, CAVIN1, SVIL, EPHA4, DLEC1, SIRPA, MLF2, FGFR1, ID3, POLR1G, TGFBI, SNX21, ABCA1, CDKN1A, IRS2,
DPYSL3, CLIP2, LPP, ARHGEF40, TP53INP1, GDF15, CRISPLD2, COL18A1, TYRO3, AXL, PXMP2, EGR1, CTIF, MXD4, STOX2, ARL4C, CDKN1C, MCAM, TNFRSF1B, HIP1, ANTXR1, SPARC, VCAN, NAV1, HOOK1,
KANK2, CDK6, LIMCH1, NR2F2, TRAF3, TGFBR3, KCNMA1, BIN1, PLPPR3, CCN1, MFGE8, SORBS1, NPPC, NTRK2, ZNF385A, PEA15, EHD1, JUNB, RIN2, MRTFA, MGLL, HDAC4, FRMD4A, VIM, PALLD,
TTYH3, FOXP1, NCOR2, SULF2, EHD2, COL4A1, COL6A2, MYLK, LAMB3, FANCA, MEF2D, AKT3, CADM1, EPAS1, MBNL1, MRAS, DST, COLEC11, CALD1, ANKRD52, MNT, VSIR, CMTM3, NFATC4, PLXNB2,
CCND2, PDLIM7, HIPK3, HEG1, MVB12B, CAV1, CELSR1, RUNX2, ACTA2, SPTBN1, ARID5B, OSER1, RCAN2, PMEPA1, PRNP, IGF1R, SASH1, DUSP12, TFEB, KLF4, FAM20C, DDIT4, FOS, PLAU, TP53INP2,
CERCAM, CRY2, CEBPB, DNAJB5, KDM6B, COL16A1, UNC5B, NID1, CRIM1, RPS6KA2, PIGU, MYL9, SMARCD3, ATOH8, SYNM, NRP1, AURKB, HSPB8, TK2, SLC16A2, KIF1C, PDGFRB, ZNF532, FBXO32, TNS2,
E2F2, ENG, CHD6, CSF1, TSHZ3, PGAP3, RXRA, LMNA, NAV2, CITED2, MYO1E, AHNAK2, EEF1A2, METAP1, TBC1D16, CSRP1, TRIB2, BCL6, PRKCE, LTBP2, HECA, SORT1, LPAR1, RUSC2, MSRB3,
SPOCK1, ZEB1, SLC43A2, PFKFB3, FBLN2, CCDC80, NR3C1, BTG2, CAMK2N1, LOXL1, NLGN2, CAMTA2, SMAD7, GLUL, NDRG2, FEM1C, KLF7, PDE2A, TUB, RBMS3, KLF12, IQSEC1, CTSB, ATP2B4, OLFML2A,
MAN1C1, CREB5, TLN2, ITGA5, CDC42EP3, RARA, GASK1B, SSPN, FOXN3, CYP1B1, LOX, ZNF503, GNAI2, WWTR1, MYRF, ZNF106, BCL9L, COL7A1, GAS7, VCL, NEURL1, NEXN, LIMS2

Transcription factor: ZBTB47 (zinc finger and BTB domain containing 47)
